IGSF21 (Homo sapiens): relations recorded in MSigDB transcription factor motif sets

IGSF21 has its expression controlled by AR; FOXJ2; FOXO1; HOXA9; ITGAL; JUN; LEF1; MEF2A; MEIS1; PAX2; PDX1; PITX2; POU2F1; RREB1; SREBF1; TBP; TCF3.